# Zfp58 (zinc finger protein 58)

Organism: Mus musculus
Source: DoRothEA, low-confidence levels D and E
Confidence scale: A (highest, curated) to E (lowest, predicted from motifs or co-expression)

Confidence E, positive mode of regulation (142):
Rsph3b, Krit1, Efcab11, Lhx4, Asf1a, Synj2bp, Zfp626, Mapkapk2, Zfp606, Zfp974, Mrps14, Dis3l, Zmynd12, Nudt6, Mblac2, Ipp, Spg11, Tmem144, Zfp607a, Orc4, Cxxc4, Cep192, Nudt13, Zfp30, Nudt12,
Tfcp2, Irak1bp1, Carf, Igf1r, Fam47e, Crot, Hdhd2, Ptcd2, Triqk, Ehhadh, Akap3, Ift70b, Usp51, Pter, Cetn3, Erlin2, Smarca2, Aasdh, Lias, L2hgdh, Slx4ip, Ermard, Mtnap1, Zfp607b, Pla2g12a,
Zfp953, Efcab7, Vps50, Primpol, Krcc1, Tnrc6b, Ift70a2, Atf7ip, Ptgr3, Sirt5, Mettl15, Zfp14, Zfp595, Nubpl, Zfp850, Dbt, Eri2, C2cd5, Rmi1, Ift70a1, Hfe, Impact, Pex12, Slc35e3, Osgepl1,
Mtres1, Kdm4a, Vps52, Cbr4, Kbtbd7, Arv1, Bbs10, Senp8, Scrn3, Pxmp4, Nvl, Nicn1, Tmem232, Tceanc2, Dusp19, Rsph3a, Smc2, Wdr31, Lancl1, Mppe1, Zmym4, Slc12a6, Lyrm7, Bkgd, Slc24a1,
Msh2, Casp8ap2, Usf3, Dema1, Napepld, Rpap2, Rnf180, Gopc, Dus4l, Ermardl2, Isca2, Zfp60, Brox, Ntpcr, Pigv, Haus3, Sall2, Dhfr, Thnsl1, Map10, Rnf170, Zfp59, Yipf4, Zfp62, Zfp457,
Zfp738, Zbtb14, Skida1, Pcbd2, Zmym1, Togaram1, Zfp623, Setdb2, Etfbkmt, Trmt1l, 5730455P16Rik, Zfp78, Wdr5b, Dpy19l4, Abhd10, Kbtbd6, Zfp420
